# regulation of DNA repair (GO:0006282)

Organism: Danio rerio
Source: FishEnrichr library GO Biological Process 2018
Set type: genes annotated to a Gene Ontology biological process

Genes (19):
pargl, rnf8, dek, eya4, trip12, ubr5, rnf168, rps3, tp53, wrnip1, eya3, abraxas1, ube2nb, babam2, uimc1, babam1, eya2, parga, eya1
